# lipids

Organism: Homo sapiens
Source: Harmonizome dataset GAD Gene-Disease Associations
Set type: disease
Association: gene-disease associations curated from genetic association studies
Measurement: genetic association by data aggregation from genome-wide association and other genetic association studies

Genes (100):
- ADGRL2 (adhesion G protein-coupled receptor L2)
- ANKS1B (ankyrin repeat and sterile alpha motif domain containing 1B)
- APOA1 (apolipoprotein A1)
- APOA2 (apolipoprotein A2)
- APOA4 (apolipoprotein A4)
- APOA5 (apolipoprotein A5)
- APOB (apolipoprotein B)
- APOC3 (apolipoprotein C3)
- APOD (apolipoprotein D)
- APOE (apolipoprotein E)
- APOH (apolipoprotein H)
- ATF6 (activating transcription factor 6)
- AVEN (apoptosis and caspase activation inhibitor)
- BAZ2B (bromodomain adjacent to zinc finger domain 2B)
- BUD13 (BUD13 spliceosome associated protein)
- CACNB2 (calcium voltage-gated channel auxiliary subunit beta 2)
- CADM1 (cell adhesion molecule 1)
- CCDC102B (coiled-coil domain containing 102B)
- CCSER1 (coiled-coil serine rich protein 1)
- CCSER2 (coiled-coil serine rich protein 2)
- CD180 (CD180 molecule)
- CELSR1 (cadherin EGF LAG seven-pass G-type receptor 1)
- CETP (cholesteryl ester transfer protein)
- CLNK (cytokine dependent hematopoietic cell linker)
- CNTN4 (contactin 4)
- COL27A1 (collagen type XXVII alpha 1 chain)
- CSMD1 (CUB and Sushi multiple domains 1)
- CYP2C9 (cytochrome P450 family 2 subfamily C member 9)
- CYP7A1 (cytochrome P450 family 7 subfamily A member 1)
- DCHS2 (dachsous cadherin-related 2)
- DIP2C (DIP2 acetate--CoA ligase C (putative))
- DOCK7 (dedicator of cytokinesis 7)
- DPYD (dihydropyrimidine dehydrogenase)
- EDN3 (endothelin 3)
- EYA4 (EYA transcriptional coactivator and phosphatase 4)
- F13A1 (coagulation factor XIII A chain)
- FABP2 (fatty acid binding protein 2)
- FAM117B (family with sequence similarity 117 member B)
- FBLN5 (fibulin 5)
- FHIT (fragile histidine triad diadenosine triphosphatase)
- FRMPD1 (FERM and PDZ domain containing 1)
- FRMPD4 (FERM and PDZ domain containing 4)
- GARRE1 (granule associated Rac and RHOG effector 1)
- GLIS3 (GLIS family zinc finger 3)
- ITPK1 (inositol-tetrakisphosphate 1-kinase)
- JAKMIP1 (janus kinase and microtubule interacting protein 1)
- KCNIP4 (potassium voltage-gated channel interacting protein 4)
- KCNK2 (potassium two pore domain channel subfamily K member 2)
- KLF12 (KLF transcription factor 12)
- LIPC (lipase C, hepatic type)
- LOC100287651
- LPCAT4 (lysophosphatidylcholine acyltransferase 4)
- LPL (lipoprotein lipase)
- MAGI1 (membrane associated guanylate kinase, WW and PDZ domain containing 1)
- MDGA2 (MAM domain containing glycosylphosphatidylinositol anchor 2)
- MTHFR (methylenetetrahydrofolate reductase)
- NARS2 (asparaginyl-tRNA synthetase 2, mitochondrial)
- NCAM2 (neural cell adhesion molecule 2)
- NOS1AP (nitric oxide synthase 1 adaptor protein)
- NRXN1 (neurexin 1)
- NTM (neurotrimin)
- NTN1 (netrin 1)
- PDE10A (phosphodiesterase 10A)
- PEBP4 (phosphatidylethanolamine binding protein 4)
- PHKA2 (phosphorylase kinase regulatory subunit alpha 2)
- PHTF2 (putative homeodomain transcription factor 2)
- PINX1 (PIN2 (TERF1) interacting telomerase inhibitor 1)
- PKHD1 (PKHD1 ciliary IPT domain containing fibrocystin/polyductin)
- PLCL2 (phospholipase C like 2)
- PLXNA4 (plexin A4)
- PON1 (paraoxonase 1)
- PPEF2 (protein phosphatase with EF-hand domain 2)
- PTK7 (protein tyrosine kinase 7 (inactive))
- PTPRD (protein tyrosine phosphatase receptor type D)
- PTPRG (protein tyrosine phosphatase receptor type G)
- RAP1GDS1 (Rap1 GTPase-GDP dissociation stimulator 1)
- RASSF8 (Ras association domain family member 8)
- RBFOX3 (RNA binding fox-1 homolog 3)
- RGS7 (regulator of G protein signaling 7)
- RTN4 (reticulon 4)
- SCGN (secretagogin, EF-hand calcium binding protein)
- SEZ6L (seizure related 6 homolog like)
- SGCZ (sarcoglycan zeta)
- SMYD2 (SET and MYND domain containing 2)
- SOBP (sine oculis binding protein homolog)
- SOX5 (SRY-box transcription factor 5)
- SPNS2 (SPNS lysolipid transporter 2, sphingosine-1-phosphate)
- STOX1 (storkhead box 1)
- SYT1 (synaptotagmin 1)
- TDRKH (tudor and KH domain containing)
- TMOD1 (tropomodulin 1)
- TRDN (triadin)
- TTN (titin)
- UNC45B (unc-45 myosin chaperone B)
- WDR72 (WD repeat domain 72)
- WTIP (WT1 interacting protein)
- XRCC4 (X-ray repair cross complementing 4)
- ZMIZ1 (zinc finger MIZ-type containing 1)
- ZNF780B (zinc finger protein 780B)
- ZPR1 (ZPR1 zinc finger)
